obstructive lung disease
Mus musculus, Rat Genome Database disease ontology annotations

A lung disease that is characterized by narrowing of pulmonary airways.

Identifier: DOID:2320
Synonyms: obstructive lung diseases; obstructive pulmonary disease; obstructive pulmonary diseases; respiratory airway obstruction
Parent terms: is a lung disease
Child terms with annotated genes: asthma (681); chronic obstructive pulmonary disease (279)
Further genes annotated only to more specific terms: 792
Evidence codes: IDA direct assay; ISO sequence orthology

Genes annotated directly (9):
- A2m (alpha-2-macroglobulin): ISO PMID:2475424
- Ccno (cyclin O): ISO from CTD PMID:24747639
- Cdhr3 (cadherin-related family member 3): ISO PMID:32615023
- Foxf1 (forkhead box F1): ISO from CTD PMID:18421012
- Grk5 (G protein-coupled receptor kinase 5): IDA PMID:14565944
- Mmp1a (matrix metallopeptidase 1a (interstitial collagenase)): severity, ISO PMID:11875051
- Mmp1b (matrix metallopeptidase 1b (interstitial collagenase)): severity, ISO PMID:11875051
- Nr3c1 (nuclear receptor subfamily 3, group C, member 1): ISO from CTD PMID:9926163
- Scnn1b (sodium channel, nonvoltage-gated 1 beta): ISO from CTD PMID:27982104
